Organism: Schizosaccharomyces pombe
Source: Gene Ontology annotations
Aspect: biological process
Evidence codes: IEA electronic annotation

Genes annotated directly (3):
- fol1 (dihydropteroate synthase): involved in, IEA
- thf1 (C1-5,6,7,8-tetrahydrofolate (THF) synthase, trifunctional enzyme Thf1): involved in, IEA
- ade9 (trifunctional formate-tetrahydrofolate ligase/methenyltetrahydrofolate cyclohydrolase/methylenetetrahydrofolate dehydrogenase): involved in, IEA

Further genes annotated to more specific terms (12):
abz1, abz2, dfr1, fau1, fol2, fol3, met11, met7, met9, mtd1, shm1, shm2

GO term: folic acid-containing compound metabolic process
The chemical reactions and pathways involving a folic acid-containing compound, i.e. any of a group of heterocyclic compounds based on the pteroic acid skeleton conjugated with one or more L-glutamic acid or L-glutamate units.
Identifier: GO:0006760
Synonyms: folate and derivative metabolic process; folate and derivative metabolism; folate-containing compound metabolic process; folate-containing compound metabolism; folic acid and derivative metabolic process; folic acid and derivative metabolism
Parent terms: is a modified amino acid metabolic process; is a pteridine-containing compound metabolic process
Child terms with annotated genes: folic acid-containing compound biosynthetic process (15); dihydrofolate metabolic process (2); tetrahydrofolate metabolic process (13); folic acid metabolic process (8); tetrahydrofolylpolyglutamate metabolic process (2)
